Organism: Homo sapiens
Source: Harmonizome dataset DisGeNET Gene-Disease Associations
Set type: disease
Association: gene-disease associations curated from genetic association studies
Measurement: genetic association by data aggregation from genome-wide association and other genetic association studies

Genes (61):
- AHSA1 (activator of HSP90 ATPase activity 1)
- AIMP2 (aminoacyl tRNA synthetase complex interacting multifunctional protein 2)
- BID (BH3 interacting domain death agonist)
- BMP2 (bone morphogenetic protein 2)
- BMP4 (bone morphogenetic protein 4)
- BMPR1A (bone morphogenetic protein receptor type 1A)
- CALCA (calcitonin related polypeptide alpha)
- CCL8 (C-C motif chemokine ligand 8)
- CLU (clusterin)
- CNGB1 (cyclic nucleotide gated channel subunit beta 1)
- COL2A1 (collagen type II alpha 1 chain)
- COL9A1 (collagen type IX alpha 1 chain)
- CRK (CRK proto-oncogene, adaptor protein)
- CTNNB1 (catenin beta 1)
- DNASE1L3 (deoxyribonuclease 1L3)
- DNMT1 (DNA methyltransferase 1)
- DNMT3B (DNA methyltransferase 3 beta)
- ESR1 (estrogen receptor 1)
- GDF5 (growth differentiation factor 5)
- GH1 (growth hormone 1)
- GHR (growth hormone receptor)
- GNL3 (G protein nucleolar 3)
- GRAP2 (GRB2 related adaptor protein 2)
- HCK (HCK proto-oncogene, Src family tyrosine kinase)
- HFE (homeostatic iron regulator)
- HLA-A (major histocompatibility complex, class I, A)
- HLA-B (major histocompatibility complex, class I, B)
- HLA-DRB1 (major histocompatibility complex, class II, DR beta 1)
- IGF1 (insulin like growth factor 1)
- IL1A (interleukin 1 alpha)
- IL1B (interleukin 1 beta)
- LRRC32 (leucine rich repeat containing 32)
- MAPK1 (mitogen-activated protein kinase 1)
- MAPK14 (mitogen-activated protein kinase 14)
- MAPKAPK2 (MAPK activated protein kinase 2)
- MEFV (MEFV innate immunity regulator, pyrin)
- MGP (matrix Gla protein)
- MICAL3 (microtubule associated monooxygenase, calponin and LIM domain containing 3)
- MMP1 (matrix metallopeptidase 1)
- MMP13 (matrix metallopeptidase 13)
- MMP3 (matrix metallopeptidase 3)
- NAMPT (nicotinamide phosphoribosyltransferase)
- NODAL (nodal growth differentiation factor)
- NOTCH1 (notch receptor 1)
- PHB1 (prohibitin 1)
- PITX1 (paired like homeodomain 1)
- POLDIP2 (DNA polymerase delta interacting protein 2)
- PTH2R (parathyroid hormone 2 receptor)
- PTK2B (protein tyrosine kinase 2 beta)
- RNF19A (ring finger protein 19A, RBR E3 ubiquitin protein ligase)
- ROM1 (retinal outer segment membrane protein 1)
- SERPINA1 (serpin family A member 1)
- SERPINA3 (serpin family A member 3)
- SFRP4 (secreted frizzled related protein 4)
- SMAD3 (SMAD family member 3)
- SPP1 (secreted phosphoprotein 1)
- TLR10 (toll like receptor 10)
- TNFAIP6 (TNF alpha induced protein 6)
- TPSG1 (tryptase gamma 1)
- VDR (vitamin D receptor)
- VEGFA (vascular endothelial growth factor A)

Set: Generalized Osteoarthritis
Link: https://www.disgenet.org/browser/0/1/0/C1384584
